Parotitis
Homo sapiens, Human Phenotype Ontology gene annotations

Inflammation of the parotid gland.

Identifier: HP:0011850
Parent terms: is a Abnormal parotid gland morphology

Genes with this phenotype in their diseases (6):
- BTNL2 (butyrophilin like 2): Sarcoidosis (ORPHA:797, occasional)
- CXCR4 (C-X-C motif chemokine receptor 4): WHIM syndrome (ORPHA:51636, very rare)
- HLA-DRB1 (major histocompatibility complex, class II, DR beta 1): Sarcoidosis (ORPHA:797, occasional)
- LYN (LYN proto-oncogene, Src family tyrosine kinase): autoinflammatory disease, systemic, with vasculitis (OMIM:620376, 1/1)
- PSMB8 (proteasome 20S subunit beta 8): proteasome-associated autoinflammatory syndrome 1 (OMIM:256040, 2/9)
- SHARPIN (SHANK associated RH domain interactor): autoinflammation with episodic fever and immune dysregulation (OMIM:620795, 1/2)
